spondylocostal dysostosis 7
Mus musculus, Alliance of Genome Resources disease annotations

A spondylocostal dysostosis characterized by severe rib and vertebral malformations, which may result in lethal respiratory compromise that has material basis in homozygous mutation in the DMRT2 gene on chromosome 9p24.

Identifier: DOID:0061255
Synonyms: SCDO7; SPONDYLOCOSTAL DYSOSTOSIS 7, AUTOSOMAL RECESSIVE
Parent terms: is a Spondylocostal Dysostosis, Autosomal Recessive
Evidence codes: IEA electronic annotation

Associated genes (1):
- Dmrt2 (doublesex and mab-3 related transcription factor 2): implicated via orthology, IEA based on DMRT2 (Hsa)
